# pyridoxal phosphate binding

Organism: Candidozyma auris
Source: Gene Ontology annotations
Aspect: molecular function
Evidence codes: IEA electronic annotation

Binding to pyridoxal 5' phosphate, 3-hydroxy-5-(hydroxymethyl)-2-methyl4-pyridine carboxaldehyde 5' phosphate, the biologically active form of vitamin B6.

Genes annotated directly: enables, IEA (74):
- CJI97_002152
- CJI97_005600
- B9J08_000174
- CJI97_002548
- B9J08_003046
- CJI97_000231
- B9J08_003105
- CJI97_003587
- B9J08_002005
- B9J08_001645
- CJI97_003604
- CJI97_001665
- B9J08_003791
- B9J08_003517
- CJI97_003294
- CJI97_000579
- B9J08_000766
- CJI97_005307
- CJI97_003863
- CJI97_001009
- B9J08_005210
- B9J08_005428
- CJI97_003526
- B9J08_001591
- B9J08_003452
- CJI97_003351
- CJI97_000176
- B9J08_003219
- CJI97_005293
- B9J08_000863
- CJI97_003590
- CJI97_002735
- CJI97_002196
- CJI97_004993
- CJI97_003682
- B9J08_000990
- CJI97_002021
- CJI97_001662
- CJI97_004678
- CJI97_001617
- CJI97_003176
- B9J08_003979
- CJI97_000274
- CJI97_002919
- B9J08_004696
- B9J08_005453
- CJI97_000881
- CJI97_001719
- B9J08_000273
- CJI97_005536
- CJI97_004044
- CJI97_003300
- B9J08_002478
- B9J08_002683
- CJI97_000460
- B9J08_003531
- CJI97_002064
- B9J08_002863
- CJI97_003327
- B9J08_005518
- CJI97_000767
- CJI97_002920
- B9J08_003514
- B9J08_003225
- B9J08_003276
- B9J08_000460
- B9J08_001648
- B9J08_004909
- B9J08_000042
- B9J08_005225
- B9J08_002164
- B9J08_000577
- CJI97_002375
- B9J08_001887

Identifier: GO:0030170
Parent terms: is a anion binding; is a vitamin B6 binding
